Set: Secondary malignant neoplasm of lymph node
Species: Homo sapiens
Database: Enrichr library DisGeNET
Set type: genes associated with a disease
Resource: https://www.disgenet.org

Genes (1270):
DELEC1, ABCB1, ABCG2, ACE, ACKR1, ACKR2, ACKR3, ACKR4, ACTN4, ADAM17, ADAM23, ADAM28, ADAMTS1, ADAMTS9, ADM, ADRB2, AFAP1L1, AGER, AGK, AGO2, AGR2, AGT, AGTR1, AICDA, AKAP12,
AKT1, AKT2, ALB, ALCAM, ALDH1A1, ALK, ALOX15, ALYREF, AMBP, AMOTL1, ANG, ANGPT1, ANGPT2, ANGPTL4, ANIB1, ANKRD30A, ANO1, ANP32A, ANXA10, ANXA2, ANXA3, ANXA7, ANXA8, ANXA8L1, APC,
APEX1, APOD, APOE, AQP3, AQP5, AR, ARF1, ARHGAP24, ARHGEF5, ARID1A, ARL6IP5, ARMC8, ASS1, ATAD3B, ATF3, ATF4, ATG10, ATG5, ATM, ATP2A3, ATRAID, AURKA, AURKB, AXIN1, AZIN2,
B2M, B3GALNT1, B3GNT3, B4GALT3, BAD, BAG1, BATF2, BAX, BCAR1, BCL10, BCL2, BCL2L1, BDNF, BECN1, BGN, BIN1, BIRC2, BIRC5, BMAL1, BMI1, BMP2, BRAF, BRCA1, BRCA2, BRINP1,
BRK1, BRMS1, BSG, BTBD7, BTF3, BTF3P11, BTG1, BTG3, BUB1, BUB1B, C1QBP, C5AR1, CA7, CA9, CACNA2D3, CADM1, CALCA, CALCR, CALD1, CALR, CAMP, CAPG, CAPN1, CAPZA1, CASC15,
CASP1, CASP9, CASS4, CAV1, CBR3-AS1, CBX7, CCAR2, CCAT1, CCAT2, CCDC6, CCKBR, CCL18, CCL19, CCL2, CCL21, CCL22, CCN1, CCN2, CCN6, CCNA1, CCNB1, CCND1, CCNE1, CCNG2, CCNL1,
CCNY, CCR4, CCR6, CCR7, CD151, CD24, CD247, CD27, CD274, CD276, CD34, CD40, CD44, CD47, CD63, CD74, CD80, CD82, CD9, CDC25A, CDC25B, CDC42, CDH1, CDH11, CDH13,
CDH17, CDH6, CDK1, CDK14, CDK2, CDK4, CDK5, CDK7, CDKN1A, CDKN1C, CDKN2A, CDKN2D, CDX2, CEACAM1, CEACAM3, CEACAM5, CEACAM6, CEACAM7, CENPF, CEP55, CEP57, CERS2, CHAF1A, CHD5, CHEK1,
CHFR, CHGA, CIC, CIP2A, CITED2, CKAP4, CLDN1, CLDN2, CLDN4, CLDN5, CLDN7, CLIC1, CLIC3, CLPTM1L, CLU, CMPK1, CMPK2, CMTM3, CNMD, COL11A1, COL18A1, COMMD3-BMI1, COMT, COX8A, CPE,
CPEB1, CPOX, CPSF2, CRABP1, CRCT1, CREB1, CREM, CRIPTO, CRMP1, CRNN, CRP, CRY1, CSE1L, CSF1, CST6, CSTB, CTAG1A, CTAG1B, CTBP2, CTCFL, CTDSPL, CTHRC1, CTNNB1, CTNND1, CTNND2,
CTSB, CTSD, CTSK, CTTN, CUL3, CX3CL1, CXCL12, CXCL13, CXCL14, CXCL8, CXCR2, CXCR3, CXCR4, CYB5R2, CYFIP1, CYP17A1, CYP1B1, CYP24A1, CYP2B6, CYP2F1, CYP3A4, CYP4V2, DAB2, DACH1, DACT2,
DAP, DAPK3, DCC, DCTN6, DDR2, DEFB1, DERL1, DEUP1, DFFA, DHH, DICER1, DKK1, DKK3, DLC1, DLD, DLEC1, DLL4, DLX4, DNAJB6, DNM1L, DNM2, DNMT1, DNMT3A, DNMT3B, DOC2A,
DPPA2, DPYD, DPYSL3, DSC2, DUX4, DYNLL1, E2F1, ECRG4, EEF1D, EFEMP1, EFEMP2, EFNA1, EFNB2, EGF, EGFR, EGR1, EI24, EIF3A, EIF3H, EIF4EBP1, EIF6, ELF3, ELK4, EMP1, ENG,
ENO2, EPAS1, EPB41L3, EPCAM, EPHA1, EPHA10, EPHA2, EPHA5, EPHA6, EPHB2, EPHB4, EPO, EPS8, ERBB2, ERBB3, ERBB4, ERCC1, ERCC5, ERG, ESR1, ESR2, ESRRA, ETS1, ETV4, EWSR1,
EZH2, EZR, F11R, F13A1, F2R, F3, F9, FAAH, FABP5, FABP6, FADD, FAS, FAT4, FBXW7, FEV, FGF13, FGF2, FGF3, FGF7, FGF9, FGFR1, FGFR2, FGFR3, FGFR4, FHIT,
FHL1, FLI1, FLNA, FLOT1, FLOT2, FLT1, FLT4, FMN2, FMNL3, FN1, FOS, FOSL1, FOXA1, FOXC1, FOXC2, FOXD1, FOXD2, FOXJ1, FOXM1, FOXP1, FOXP2, FOXP3, FOXQ1, FOXR2, FRA7G,
FRAT1, FSCN1, FSD1, FSD1L, FSTL1, FTH1, FUS, FZR1, G6PD, GAB2, GADL1, GALNT3, GALNT7, GAPDH, GAS5, GAS6, GATA1, GATA2, GATA3, GATA5, GATA6, GBP1, GCNT1, GDE1, GDF11,
GHR, GIT1, GJB2, GKN1, GLB1, GLI1, GNA12, GOLPH3, GORASP1, GPC5, GPI, GPNMB, GPR39, GPR4, GPX3, GRB2, GRB7, GRHL2, GRP, GRPR, GSN, GSTM1, GSTP1, GUCY2C, GZMB,
GZMM, H2AZ1, HAS3, HAVCR2, HDAC3, HDGF, HELLS, HHIP, HHLA2, HIF1A, HLA-G, HLTF, HMGA1, HMGA2, HMGB1, HMGB3, HMGN5, HMOX1, HNF1A-AS1, HNRNPM, HOTAIR, HOXA10, HOXB13, HOXB7, HOXC6,
HOXC8, HOXC@, HOXD11, HOXD9, HPGD, HPSE, HRAS, HSP90AA1, HSP90B2P, HSPA5, HSPB1, HSPB2, HSPB3, HSPB8, HSPBP1, HSPD1, HTATIP2, HTC2, HTRA1, IBSP, ICAM1, ICOSLG, ID1, ID4, IDO1,
IFI27, IFITM3, IGF1, IGF1R, IGF2, IGFBP2, IGFBP3, IGFBP5, IGFBP7, IGHV1-12, IHH, IL10, IL11, IL17D, IL17F, IL18, IL1A, IL1B, IL2, IL23R, IL24, IL27, IL32, IL6, ILK,
ILRUN, IMP3, ING4, ING5, INSL3, IQGAP1, IRAIN, ISL1, IST1, ITGA1, ITGA2, ITGA4, ITGA6, ITGAL, ITGAV, ITGB2, ITGB3, ITGB4, ITLN1, JAG1, JUN, KAT2B, KCNA5, KCNH2, KCNJ3,
KDM4A, KDM4B, KDR, KHDRBS1, KIF18A, KIF1B, KIF2A, KIF2C, KIF3C, KIR2DL4, KISS1, KIT, KL, KLF17, KLF4, KLF5, KLF6, KLK10, KLK11, KLK12, KLK13, KLK15, KLK3, KLRC4-KLRK1, KLRK1,
KPNA2, KRAS, KRT18, KRT19, KRT2, KRT20, KRT5, KRT7, LAD1, LAPTM4B, LASP1, LATS1, LBX1, LCN2, LDHA, LDHB, LEP, LEPR, LGALS1, LGALS3, LGALS4, LGALS7, LGALS7B, LGALS9, LGI1,
LGR4, LGR5, LIAT1, LILRB1, LIMK1, LIN28A, LIN28B, LINC-ROR, LINC00328, LINC00342, LLGL1, LMLN, LOC102723996, LONP1, LOX, LOXL2, LOXL4, LPAR3, LPCAT1, LPL, LSR, LTF, LYPD5, LYVE1, LZTS1,
MACC1, MAD1L1, MAD2L1, MAGEC1, MAGEC2, MALAT1, MAML1, MAP1LC3B, MAP2K7, MAP3K7, MAP4K4, MAPK1, MAPK3, MAPK7, MAPK8, MBD1, MCL1, MDK, MDM2, MED15, MET, MFHAS1, MGMT, MGP, MIB1,
MICA, MID1, MIR100, MIR106A, MIR106B, MIR10A, MIR10B, MIR1207, MIR1246, MIR125A, MIR127, MIR1271, MIR132, MIR133B, MIR139, MIR140, MIR141, MIR143, MIR145, MIR146A, MIR146B, MIR148A, MIR149, MIR150, MIR151A,
MIR152, MIR155, MIR182, MIR183, MIR184, MIR185, MIR186, MIR191, MIR192, MIR193A, MIR196B, MIR198, MIR199A1, MIR199A2, MIR19B1, MIR200B, MIR200C, MIR203A, MIR204, MIR205, MIR206, MIR20A, MIR21, MIR210, MIR214,
MIR216B, MIR219A1, MIR223, MIR23B, MIR25, MIR27A, MIR29A, MIR29B1, MIR29B2, MIR301A, MIR302B, MIR30C2, MIR31, MIR335, MIR337, MIR338, MIR33A, MIR33B, MIR340, MIR345, MIR34A, MIR34B, MIR361, MIR363, MIR370,
MIR373, MIR375, MIR409, MIR410, MIR429, MIR433, MIR449A, MIR451A, MIR486-1, MIR490, MIR494, MIR497, MIR505, MIR506, MIR519B, MIR625, MIR638, MIR650, MIR655, MIR675, MIR7-2, MIR744, MIR874, MIR9-1, MIR93,
MIR944, MIR96, MIR98, MIR99A, MIR99B, MIRLET7B, MIRLET7C, MIRLET7E, MIRLET7G, MITF, MKI67, MLANA, MLH1, MLKL, MME, MMP1, MMP10, MMP11, MMP12, MMP13, MMP14, MMP16, MMP17, MMP2, MMP28,
MMP7, MMP8, MMP9, MPZ, MRC1, MSH2, MSI1, MSMB, MSR1, MST1, MT-CO1, MT-CO2, MT1A, MT1G, MT1X, MTA1, MTA2, MTA3, MTBP, MTDH, MTNR1A, MTOR, MTRR, MTSS1, MUC1,
MUC17, MUC2, MUC4, MUC5AC, MUC6, MUCL1, MXI1, MYC, MYCN, MYEOV, MYH9, MYO10, MYO1B, MYO6, MYOD1, MYOM2, MZF1, NAV3, NCAM1, NCOA3, NCOA4, NCRUPAR, NDRG1, NDRG2, NDST1,
NEDD9, NEFL, NEK2, NES, NEU1, NEURL1, NEUROD1, NFKB1, NGF, NHLH1, NKD1, NKX3-1, NLK, NME1, NME1-NME2, NME2, NNMT, NOTCH1, NOTCH3, NOX4, NPC1, NPEPPS, NPM1, NPY, NQO1,
NQO2, NR0B1, NR1D1, NR1H4, NR1I2, NR2C2, NR2F2, NR4A1, NR4A2, NR5A2, NRAS, NRP1, NRP2, NT5E, NTRK1, NTRK2, NUAK1, NUCB2, NXF1, OCIAD2, ODC1, OGA, OGG1, OGT, OLA1,
OLFM4, OLR1, OPA1, OPRPN, ORAI1, OXA1L, OXTR, PAK1, PAK4, PARD3, PARP1, PARP2, PAX2, PAX6, PCAT1, PCDH17, PCDH9, PCGF2, PCLAF, PCNA, PDCD4, PDGFA, PDGFRA, PDGFRB, PDIA3,
PDLIM7, PDPN, PDSS2, PEBP1, PEBP4, PECAM1, PER1, PER2, PFKFB3, PFN1, PGR, PIK3CA, PIK3CB, PIK3CD, PIK3CG, PIM1, PIN1, PINX1, PIR, PIWIL1, PIWIL2, PLAAT4, PLAG1, PLAU, PLCE1,
PLRG1, PLXNB3, PML, PMP22, PNKD, PNO1, POLD1, POU2F2, POU5F1, PPARD, PPARG, PPIA, PPM1D, PPP1R1B, PRDM16-DT, PRDM5, PRDX1, PRDX2, PRDX6, PRKCA, PRKCI, PRKD1, PRKN, PRMT7, PROK1,
PROM1, PROS1, PROX1, PRPF31, PRR11, PRSS3, PRUNE1, PSAP, PSAT1, PSCA, PSD, PSEN2, PSG2, PSMD9, PTBP1, PTCH1, PTEN, PTGS1, PTGS2, PTHLH, PTK2B, PTK7, PTOV1, PTP4A1, PTP4A3,
PTPN1, PTPN11, PTTG1, PVT1, RAB27A, RAB27B, RAB3D, RAB40B, RABGEF1, RAC1, RACGAP1, RACK1, RAD17, RAD51, RAD51B, RAF1, RAP1A, RARA, RARB, RASSF1, RASSF3, RASSF8, RB1, RBBP6, RBM38,
RBM5, RBMS3, RDX, RECK, RECQL, RECQL4, RELA, RET, RGCC, RGMB-AS1, RGS16, RHOC, RIGI, RIN1, RIPK4, RNASEL, RNF180, RNU1-1, ROBO3, ROCK1, ROR2, RPE65, RPL22L1, RPSA, RRM2,
RRM2B, RSF1, RSU1, RTKN, RTRAF, RUNX1, RUNX2, RUNX3, S100A1, S100A2, S100A4, S100A6, S100A9, S100B, SAPCD2, SARDH, SATB1, SBF2-AS1, SCAMP1, SCGB2A1, SDC1, SDCBP, SDHAF2, SDHB, SDHD,
SDR9C7, SDS, SEC14L1, SEC14L2, SEC62, SELL, SEMA3B, SEMA3F, SEMA4D, SEMA5A, SEMA7A, SENP1, SERPINB13, SERPINE1, SERPINE2, SERPINF1, SET, SFN, SFRP1, SFRP2, SFRP5, SGCB, SGCG, SHBG, SHH,
SIAH2, SIPA1, SIRT1, SIRT3, SIRT7, SIX1, SKP2, SLC12A9, SLC22A2, SLC22A3, SLC2A1, SLC52A1, SLC52A3, SLC5A5, SLC6A8, SLIT2, SLPI, SMAD3, SMAD4, SMAGP, SMR3B, SMUG1, SMYD2, SMYD3, SNAI1,
SNAI2, SNCG, SNHG15, SOCS1, SOCS3, SOD2, SOX17, SOX18, SOX2, SOX6, SP1, SPAG5, SPARC, SPHK1, SPINT1, SPINT2, SPOP, SPP1, SPRY4-IT1, SRD5A1, SRRM2, SRSF5, ST14, ST3GAL3, ST6GAL1,
ST6GALNAC2, STAT3, STC2, STIM2, STIP1, STK11, STMN1, STOM, STOML2, STYK1, SULF1, SULT1A1, SYNM, SYT1, SYTL2, TACSTD2, TAFAZZIN, TAGLN, TAS2R38, TAS2R64P, TBC1D9, TBX1, TCF21, TCF4, TERF1,
TERT, TFF1, TFF3, TFPI2, TGFA, TGFB1, TGFBR1, TGFBR2, TGFBRAP1, TGM3, THBS1, THOP1, THY1, TICAM2, TIMP1, TIMP2, TIMP3, TKTL1, TLR3, TLR4, TLR7, TLR9, TM4SF1, TMED7, TMED7-TICAM2,
TMEM207, TMEM238L, TMEM88, TMEM97, TMOD1, TMPRSS13, TMPRSS2, TMPRSS4, TNC, TNF, TNFAIP8, TNFRSF10B, TNFRSF11B, TNFRSF14, TNFRSF1A, TNFRSF1B, TNFRSF6B, TNFSF10, TNS4, TOB1, TP53, TP53AIP1, TP53BP1, TP63, TP73,
TPCN2, TPX2, TRAP1, TRAPPC9, TRIM16, TRIO, TRIT1, TRPV6, TSC1, TSC2, TSHR, TSPAN31, TUBB3, TUSC1, TUSC7, TWIST1, TWIST2, TYK2, TYMP, TYMS, TYR, TYRP1, UBD, UBE2C, UCA1,
UCHL1, UCP3, UGT2B15, UHRF1, UPK1A, USO1, USP22, USP33, UVRAG, VASH1, VCAM1, VCP, VDR, VEGFA, VEGFB, VEGFC, VEGFD, VHL, VIM, VSNL1, VTCN1, VWA5A, WASF2, WASF3, WHRN,
WNK1, WNT11, WNT2, WRAP53, WWOX, XIAP, XPO5, XRCC5, YBX1, ZDHHC2, ZEB1, ZEB2, ZFX, ZHX2, ZIC1, ZKSCAN3, ZNF143, ZNF217, ZNF639, ZNRD2
